# Fructose and Mannose Degradation

Organism: Homo sapiens
Source: SMPDB, Enrichment Map gene sets

Genes (18):
- AKR1B1 (aldo-keto reductase family 1 member B)
- ALDOA (aldolase, fructose-bisphosphate A)
- ALDOB (aldolase, fructose-bisphosphate B)
- FBP1 (fructose-bisphosphatase 1)
- FCSK (fucose kinase)
- FPGT (fucose-1-phosphate guanylyltransferase)
- GFUS (GDP-L-fucose synthase)
- GMDS (GDP-mannose 4,6-dehydratase)
- GMPPB (GDP-mannose pyrophosphorylase B)
- HK1 (hexokinase 1)
- KHK (ketohexokinase)
- MPI (mannose phosphate isomerase)
- PFKFB1 (6-phosphofructo-2-kinase/fructose-2,6-biphosphatase 1)
- PFKL (phosphofructokinase, liver type)
- PHPT1 (phosphohistidine phosphatase 1)
- PMM1 (phosphomannomutase 1)
- SORD (sorbitol dehydrogenase)
- TPI1 (triosephosphate isomerase 1)

Identifier: SMP0000064
